# regulation of smooth muscle tissue development

Organism: Macaca mulatta
Source: Gene Ontology annotations
Aspect: biological process
Evidence codes: IEA electronic annotation

Any process that modulates the frequency, rate or extent of smooth muscle tissue development.

Genes annotated directly (1):
- TNN (tenascin N): involved in, IEA

Identifier: GO:1905899
Parent terms: is a regulation of muscle tissue development
Regulates: regulates smooth muscle tissue development
